Organism: Homo sapiens
Source: Probes & Drugs

Targets (8):
- CYP1A2 (cytochrome P450 family 1 subfamily A member 2): biochemical pActivity 5.6
- CYP2C19 (cytochrome P450 family 2 subfamily C member 19): biochemical pActivity 4.4
- HTT (huntingtin): biochemical pActivity 5.5
- KDM4E (lysine demethylase 4E): biochemical pActivity 4.75
- LMNA (lamin A/C): biochemical pActivity 5.85
- MAPT (microtubule associated protein tau): biochemical pActivity 4.9
- RORC (RAR related orphan receptor C): biochemical pActivity 4.72
- TGR: biochemical pActivity 4.05

Compound: (3E)-4-(quinolin-2-yl)but-3-en-2-one
